subcortical band heterotopia
Homo sapiens, GenCC gene-disease validity submissions

Identifier: MONDO:0020491

Genes (2):
- DCX (doublecortin): supportive (autosomal recessive, Orphanet); definitive (x-linked, G2P) PMID:9489699 PMID:9489700
- EML1 (EMAP like 1): supportive (autosomal recessive, Orphanet) PMID:24859200
